# abnormal middle ear morphology

Organism: Mus musculus (genes given as human orthologs)
Source: Harmonizome dataset MPO Gene-Phenotype Associations
Set type: phenotype
Association: gene-phenotype associations from phenotyping studies of knockout mice
Measurement: association by various assays depending on phenotype

any structural anomaly of any components of the tympanic cavity or its ossicles (Mammalian Phenotype Ontology, MP_0000049)

Genes (70):
FBXO11, HAPLN1, PBX1, ANKH, FOXC2, BMPER, HOXA1, MUC5B, EYA1, RARA, NOG, GSC, ECE1, PITX1, TGIF1, EFNB1, GAS1, FOXI3, OTX2, TSHZ1, DUSP6, GDF6, CHD7, SIX1, RPL38,
EYA4, GBX2, HMX1, EDN1, HAND2, HSPG2, PRRX1, MSX1, DLX2, DLX1, MECOM, DLX6, EMX2, TNFRSF11B, NKX3-2, TCOF1, PGAP1, OSR2, NABP2, EDNRA, TFAP2A, RSPO2, DLX5, FGFR3, HOXA2,
PAX9, CHRD, TBX1, SH3PXD2B, POU3F4, BMP7, E2F4, POU3F3, PRKRA, NAGLU, PAX8, GJA1, FGFR1, FBLN1, ISL1, GLI2, SALL4, ROR2, WDR19, FGF9

Link: http://www.informatics.jax.org/searches/Phat.cgi?id=MP:0000049
